calcitonin (salmon synthetic)
Homo sapiens, Probes & Drugs

Targets (4):
- CALCR (calcitonin receptor): agonist; biochemical pActivity 10.18; drug target
- CALCRL (calcitonin receptor like receptor): cellular pActivity 6.41
- RAMP1 (receptor activity modifying protein 1): cellular pActivity 6.41
- RAMP3 (receptor activity modifying protein 3): biochemical pActivity 10.05; cellular pActivity 10.87
